Compound: PD083584
Species: Homo sapiens
Database: Probes & Drugs

Targets (11):
- HDAC3 (histone deacetylase 3): biochemical pActivity 7.25
- HDAC7 (histone deacetylase 7): biochemical pActivity 7.56
- HDAC4 (histone deacetylase 4): biochemical pActivity 7.1
- HDAC11 (histone deacetylase 11): biochemical pActivity 7.64
- HDAC2 (histone deacetylase 2): biochemical pActivity 6.8
- HDAC8 (histone deacetylase 8): biochemical pActivity 6.7
- HDAC5 (histone deacetylase 5): biochemical pActivity 7.21
- HDAC6 (histone deacetylase 6): biochemical pActivity 9.08
- HDAC1 (histone deacetylase 1): biochemical pActivity 7.5
- HDAC10 (histone deacetylase 10): biochemical pActivity 7.2
- HDAC9 (histone deacetylase 9): biochemical pActivity 7.22
